Relations of Homo sapiens LHB in curated interaction databases, through Pathway Commons

LHB interacts with CGA (HPRD) [PMID 7679977]; FHL3 (IntAct/BioGRID) [PMID 32296183]; GFAP (BioGRID) [PMID 33961781]; GNAI2 (HPRD) [PMID 8663226]; GNAS (HPRD) [PMID 8663226]; GPHA2 (IntAct) [PMID 12045258]; LHCGR (HPRD) [PMID 3470775]; NTM (IntAct/BioGRID) [PMID 32296183]; SGTB (IntAct/BioGRID) [PMID 32296183].
LHB is in a complex with CGA (IntAct) [PMID 14681455, 25280580].